Organism: Drosophila melanogaster
Source: FlyBase phenotype annotations (phenotypic class, or the anatomical structure affected) (part 1 of 4)
Aspect: phenotypic class

Genes whose perturbation gives this phenotype (1150):
- ptc (patched): ptc<P93> PMID:2081453; ptc<7> PMID:2081453; ptc<P15> PMID:2081453; 39 more
- Mkp3 (Mitogen-activated protein kinase phosphatase 3): Mkp3<P1> (germline clone, maternal effect) PMID:14701731
- Antp::Ubx: Antp::Ubx<UAU.hs> (recessive) PMID:8098307
- wrm1 (wurmchen 1): wrm1<A> PMID:32361005; wrm1<E> PMID:32361005
- Ced-12: Ced-12<19F3> (germline clone) PMID:18163987; Ced-12<KO> (germline clone) PMID:21283588
- zfh2: zfh2<vii-2> PMID:33705738
- aux: aux<W328X> PMID:16682530; aux<W1150X> PMID:16682530
- l(1)TK239: l(1)TK239<1> (recessive) PMID:1516819
- Msp300: Msp300<sz75> (recessive) PMID:9025063; Msp300<sz75> PMID:34323270
- kis: kis<LM27> PMID:38902926
- Mis12 (Mis12): Mis12<f03756> (recessive) PMID:20980244
- pll: pll<3R-49-8> (germline clone, non-rescuable maternal effect, recessive); pll<3R-73-11> (germline clone, non-rescuable maternal effect, recessive)
- Fs(3)Far: Fs(3)Far<1> (maternal effect) PMID:2499514
- Bgb: Bgb<9> (recessive) PMID:11526071; Bgb<D> (recessive) PMID:11526071
- stau: stau<2R-224-13> (germline clone, non-rescuable maternal effect, recessive); stau<ry9> (maternal effect, recessive) PMID:1712672; stau<2R-46-15> (germline clone, non-rescuable maternal effect, recessive); 4 more
- TER94 (Transitional endoplasmic reticulum 94): TER94<03775> (recessive) PMID:11859409; TER94<k15502> (recessive) PMID:11859409; TER94<k15502> PMID:38710747
- Gorab: Gorab<1> (maternal effect) PMID:29892014
- gd: gd<3> (maternal effect, recessive) PMID:405273; gd<2> (maternal effect, recessive) PMID:405273; gd<4> (maternal effect, recessive) PMID:405273; 6 more
- Su(dpp)YE31: Su(dpp)YE31<YE31> (recessive) PMID:15972466
- EC1608: EC1608<EC1608> PMID:16507586
- Inx2 (Innexin 2): Inx2<G0364>
- fzr: fzr<G0326>
- osa: osa<308> (recessive) PMID:9271118; osa<308> (recessive) PMID:11063695; osa<616> (recessive) PMID:11063695; 6 more
- btd: btd<XA> PMID:8259212; btd<EH163b> (recessive) PMID:8608920; btd<1> (recessive); 2 more
- EC1650: EC1650<EC1650> PMID:16507586
- Fs(3)Kun: Fs(3)Kun<1> (maternal effect) PMID:2499514
- scb: scb<l25> PMID:2249762; scb<lJ1> PMID:2249762; scb<1>; 5 more
- MED31: MED31<1> (non-rescuable maternal effect, recessive) PMID:18083158
- l(1)G0357: l(1)G0357<G0357>
- opm: opm<9.3> (rescuable maternal effect) PMID:22094269
- fs(1)A457: fs(1)A457<1> (maternal effect, recessive) PMID:405273
- l(1)G0275: l(1)G0275<G0275>
- l(3)3450-F: l(3)3450-F<G3> (recessive)
- nompC: nompC<a9> (recessive) PMID:9258679; nompC<b19> (recessive) PMID:9258679; nompC<h25> (recessive) PMID:9258679; 2 more
- EC282: EC282<EC282> PMID:16507586
- gl(2L)343-11: gl(2L)343-11<2L-343-11> (germline clone, maternal effect, recessive) PMID:15166158; gl(2L)343-11<2L-343-11> (germline clone, non-rescuable maternal effect, recessive)
- fs(1)M28: fs(1)M28<1> (recessive, rescuable maternal effect) PMID:405273
- mael: mael<r15> (recessive) PMID:9409682
- SoxN: SoxN<NC14> PMID:17267442
- Akt: Akt<1> (maternal effect, recessive) PMID:9601646
- Tsp (Thrombospondin): Tsp<unspecified> PMID:17482800; Tsp<8R> PMID:17314133; Tsp<Δ6> PMID:17482800; 1 more
- 5-HT2A: 5-HT2A<M51> (recessive)
- Tlk: Tlk<Δ14> (recessive) PMID:14561777; Tlk<Δ40> (recessive) PMID:14561777
- mid: mid<unspecified> (recessive)
- luc: luc<QG> (maternal effect, recessive) PMID:2492966; luc<QA> (maternal effect, recessive) PMID:2492966; luc<RN> (maternal effect, recessive) PMID:2492966
- cpo: cpo<l1> (recessive) PMID:1644278
- her: her<mat-1> (maternal effect) PMID:16624855
- ChAT: ChAT<ts1> (heat sensitive) PMID:28305993; ChAT<l13> (recessive) PMID:7751926
- l(1)TK238 (lethal (1) TK238): l(1)TK238<1> (recessive) PMID:1516819
- CG34115 (uncharacterized protein): CG34115<7272> PMID:38002990
- mat(2)cell-L: mat(2)cell-L<1> (recessive, rescuable maternal effect) PMID:2492966
- AstCC: AstCC<EY06599> (recessive) PMID:19063967
- 3R-64-33: 3R-64-33<3R-64-33> (germline clone, non-rescuable maternal effect, recessive)
- mof: mof<2> (germline clone, male limited, maternal effect) PMID:30530664
- ncm: ncm<2a2> (recessive) PMID:15998720; ncm<2a1> (recessive) PMID:15998720
- deltaCOP: δCOP<G0450>; δCOP<G0051>
- Ih: Ih<IE> PMID:28286469
- Orc4: Orc4<Y162C> (germline clone, maternal effect) PMID:31818869
- ssh: ssh<01207> (recessive) PMID:9549054
- tin: tin<EC40> (recessive) PMID:7915669; tin<45> PMID:8101173; tin<346> PMID:8101173
- mat(2)cell-J: mat(2)cell-J<1> (maternal effect, recessive) PMID:2492966
- mei(2)yh92: mei(2)yh92<1> (maternal effect) PMID:15126399
- mir-184: mir-184<Δ> (maternal effect, recessive) PMID:19619497
- crib: crib<PA> (maternal effect, recessive) PMID:2492966; crib<HD> (maternal effect, recessive) PMID:2492966; crib<RS> (maternal effect, recessive) PMID:2492966
- Fs(3)Jut (Female sterile (3) Jutas): Fs(3)Jut<1> (maternal effect) PMID:2499514
- X-136-10: X-136-10<X-136-10> (recessive)
- 2L-393-17: 2L-393-17<2L-393-17> (germline clone, non-rescuable maternal effect, recessive)
- Cph (Chronophage): Cph<1> PMID:36069896
- fs(1)M27: fs(1)M27<1> (recessive, rescuable maternal effect) PMID:405273
- sax: sax<2> (maternal effect) PMID:8044837; sax<1> (maternal effect) PMID:8044837; sax<2R-306-37> (germline clone, non-rescuable maternal effect, recessive); 5 more
- insc (inscuteable): insc<k12405> (recessive) PMID:7789767; insc<P8> (recessive) PMID:7615665; insc<k07701> (recessive) PMID:7789767; 1 more
- amd (alpha methyl dopa-resistant): amd<7> PMID:7729591; amd<1> PMID:7729591; amd<6> PMID:7729591; 2 more
- phyl: phyl<38S4> (recessive) PMID:15454540; phyl<39S2> (recessive) PMID:15454540; phyl<28S2> (recessive) PMID:15454540
- tup: tup<E53> PMID:16259974; tup<1> PMID:16259974; tup<isl-1> PMID:22920257; 8 more
- Fs(3)Ger: Fs(3)Ger<1> (maternal effect) PMID:2499514
- hry (hairy): hry<41> PMID:7697718; hry<L43a> (recessive) PMID:8375341; hry<08247> (recessive) PMID:8978055; 2 more
- Ni-K: Ni-K<D115> (recessive) PMID:28306003
- bmm: bmm<1> (maternal effect, recessive) PMID:16054079
- cha: cha<HB> (maternal effect, recessive) PMID:2492966
- Rx: Rx<10155> PMID:38002990
- Hipk: Hipk<unspecified> (maternal effect, recessive) PMID:19013449
- fs(1)M41 (female sterile (1) M41): fs(1)M41<1> (recessive, rescuable maternal effect) PMID:405273
- Mhc: Mhc<rv2> PMID:15051736; Mhc<rv3> PMID:15051736; Mhc<rv1> PMID:15051736; 2 more
- tud: tud<2R-26-9> (germline clone, non-rescuable maternal effect, recessive); tud<2R-78-11> (germline clone, non-rescuable maternal effect, recessive); tud<2R-415-19> (germline clone, non-rescuable maternal effect, recessive); 2 more
- juv: juv<2B> (recessive) PMID:1551578
- CDase (Ceramidase): CDase<slab-1> PMID:15356190; CDase<1> (recessive) PMID:18184565; CDase<slab-2> PMID:15356190
- unk: unk<r93b> (recessive) PMID:1339381
- Klp61F: Klp61F<Mk2> (recessive)
- l(1)TK121: l(1)TK121<1> (recessive) PMID:1516819
- dpp: dpp<97> (recessive) PMID:7705627; dpp<hr92> PMID:8852848; dpp<H46> (dominant) PMID:3123323; 35 more
- Su(var)3-3: Su(var)3-3<1> (recessive)
- Fs(3)Bak: Fs(3)Bak<1> (dominant, maternal effect) PMID:2499514
- l(1)VA335: l(1)VA335<1> (recessive) PMID:2499512
- Nrt: Nrt<M2> (recessive) PMID:1295746
- Sc2: Tecr<unspecified> (recessive) PMID:7789770
- olf413: olf413<SG1.1> PMID:38326892; olf413<SG1.1> PMID:38073169
- wus: wus<G0162> (recessive); wus<G0162> (recessive) PMID:17558392; wus<G0162>; 1 more
- btdl: btdl<EH763> (recessive) PMID:8608920; btdl<EH564> (recessive) PMID:8608920
- vas: vas<unspecified> (maternal effect, recessive) PMID:2492966; vas<PH165> (maternal effect) PMID:15280213
- l(2)46Cb: l(2)46Cb<1120> PMID:8056304; l(2)46Cb<1313> PMID:8056304
- unch: unch<k15501> (recessive) PMID:7789767
- cic::hry: cic::hry<bHLH.Tag:HA> (female limited) PMID:28278156; cic::hry<bHLH.ΔC1.Tag:HA> (female limited) PMID:28278156
- l(2)52AD: l(2)52AD<l6> PMID:2249762; l(2)52AD<l16> PMID:2249762
- NAT1: NAT1<GS2099> PMID:17716306
- gl(2R)62-37: gl(2R)62-37<2R-62-37> (germline clone, maternal effect, recessive) PMID:15166158
- Fs(3)Ber: Fs(3)Ber<1> (maternal effect) PMID:2499514; Fs(3)Ber<2> (maternal effect) PMID:2499514
- l(3)S144607b (lethal (3) S144607b): l(3)S144607b<S144607b> (recessive) PMID:9409831
- hb (hunchback): hb<NRE8> (dominant, maternal effect) PMID:7889568; hb<bs23> (recessive) PMID:3100363; hb<Drv5> (recessive) PMID:3100363; 29 more
- krz: krz<S047819> PMID:20802461
- tkv: tkv<Sz-1> (semidominant, heat sensitive) PMID:8001784; tkv<5> PMID:8001784; tkv<4> PMID:8001784; 10 more
- tutl: tutl<ex383> PMID:19686588
- Vps25: Vps25<4> PMID:10732682; Vps25<1> PMID:10732682; Vps25<2> PMID:10732682; 2 more
- slpr: slpr<921> (recessive) PMID:16888342; slpr<3P5> (recessive) PMID:16888342; slpr<921> PMID:24429281; 2 more
- cal1 (chromosome alignment defect 1): cal1<c03646> (recessive) PMID:20940262
- LanA: LanA<7-5> (recessive) PMID:8223265; LanA<9-32> (recessive) PMID:8223265; LanA<6-36> (recessive) PMID:8223265
- pav: pav<M547> (recessive) PMID:9585508; pav<M187> (recessive) PMID:9585508; pav<S097308> (recessive) PMID:9409832; 4 more
- sel: sel<282> (germline clone, non-rescuable maternal effect, recessive); sel<2R-278-38> (germline clone, non-rescuable maternal effect, recessive)
- l(1)TK205: l(1)TK205<1> (recessive) PMID:1516819
- l(2)PC4-S: l(2)PC4-S<159> (recessive)
- nanos: nanos<TCE8> (maternal effect) PMID:8895662; nanos<3xSRE-> (maternal effect) PMID:8895661; nanos<b.n.1-16> (maternal effect) PMID:8895661; 14 more
- mat(2)N: mat(2)N<3> (maternal effect, recessive) PMID:2492966; mat(2)N<2> (maternal effect, recessive) PMID:2492966; mat(2)N<1> (maternal effect, recessive) PMID:2492966
- tld: tld<E5> (recessive) PMID:7600963; tld<1> (recessive) PMID:7600963; tld<12> (heat sensitive) PMID:1618130; 27 more
- HP1e: HP1e<null> (paternal effect) PMID:26151671
- sesB (stress-sensitive B): sesB<G0386> (recessive)
- l(3)ff30: l(3)ff30<ff30>
- l(3)94Fa: l(3)94Fa<T6> (recessive) PMID:8244007
- l(2)IP85: l(2)IP85<1> (recessive) PMID:28305337
- ph-d: ph-d<504> PMID:2890438; ph-d<501> PMID:2890438; ph-d<503> PMID:2890438; 3 more
- slp1: slp1<3> PMID:1317319; slp1<unspecified> (recessive); slp1<Δ46G> (recessive) PMID:7720559; 5 more
- Sec61beta: Sec61β<14448> (germline clone, non-rescuable maternal effect, recessive) PMID:10564656
- Ino80: Ino80<Δ3> (recessive) PMID:20545766; Ino80<Δ4> (recessive) PMID:20545766
- wisp: wisp<11> (maternal effect, recessive) PMID:405273; wisp<9> (maternal effect, recessive) PMID:405273; wisp<1> (maternal effect, recessive) PMID:405273; 7 more
- l(2)44Fa: l(2)44Fa<16> PMID:10732682; l(2)44Fa<2> (recessive) PMID:8045382; l(2)44Fa<1> (recessive) PMID:8045382; 13 more
- Ser: Ser<Bd-r3> PMID:2125287; Ser<rev2-11> PMID:2125287; Ser<Bd-r2> PMID:2125287; 5 more
- Fs(3)Var: Fs(3)Var<1> (maternal effect) PMID:2499514
- raw: raw<k03703> (recessive) PMID:9927461; raw<k03514> (recessive) PMID:10518507; raw<k04306> (recessive) PMID:7789767; 6 more
- sah: sah<2L-230-32> (germline clone, maternal effect, recessive) PMID:15166158
- elav: elav<G0031>; elav<4> PMID:3107982; elav<4> PMID:3926976; 5 more
- skd: skd<pap-53> (recessive) PMID:11090137; skd<pap-1> (recessive) PMID:11090137
- tsh: tsh<82> (recessive) PMID:28306072; tsh<17> (recessive) PMID:28306072; tsh<17> (recessive) PMID:27747411; 1 more
- l(1)TK410: l(1)TK410<1> (recessive) PMID:1516819
- l(1)G0460: l(1)G0460<G0460>
- Blm: Blm<N1> (maternal effect) PMID:17507683; Blm<N3> (maternal effect, partially) PMID:17507683; Blm<N4> (maternal effect, partially) PMID:17507683; 1 more
- grau: grau<RM61> (maternal effect, recessive) PMID:2492966; grau<QF31> (maternal effect, recessive) PMID:2492966; grau<QF31> (maternal effect, recessive) PMID:10924478; 3 more
- gsb: gsb<hs.PBH> (heat sensitive) PMID:8223460; gsb<01155> (recessive) PMID:8978055
- l(3)3450-O: l(3)3450-O<Q9> (recessive)
- yrt: yrt<unspecified> (recessive); yrt<3> (recessive) PMID:27920954
- gl(2R)2-11: gl(2R)2-11<2R-2-11> (germline clone, non-rescuable maternal effect, recessive); gl(2R)2-11<2R-2-11> (germline clone, maternal effect, recessive) PMID:15166158
- cbc: cbc<T13-5> PMID:35132432
- sim (single-minded): sim<S048309b> (recessive) PMID:9409832; sim<S103402b> (recessive) PMID:9409832; sim<S071608b> (recessive) PMID:9409832; 17 more
- l(3)68Bg: l(3)68Bg<1> (recessive) PMID:3082712
- ddbt: ddbt<Z4344> (paternal effect) PMID:27029731
- exd: exd<EM25> (recessive) PMID:8582279; exd<EM54> (recessive); exd<EM25> (recessive); 9 more
- 14-3-3zeta: 14-3-3ζ<7BL> (recessive) PMID:9292728; 14-3-3ζ<12BL> (recessive) PMID:9292728; 14-3-3ζ<P1375> (recessive) PMID:8938125; 1 more
- l(3)Me10: l(3)Me10<1> (recessive) PMID:15110045
- Plzf: Plzf<Δ11> PMID:22544070
- Nelf-E: Nelf-E<c00768> (germline clone, maternal effect) PMID:20634899
- tsg (twisted gastrulation): tsg<3>; tsg<YB> (recessive) PMID:28306040; tsg<4>; 4 more
- mk: mk<M1> (recessive, rescuable maternal effect, heat sensitive) PMID:405273
- tacc: tacc<stella592> PMID:16186253
- l(1)10Aj: l(1)10Aj<1> (recessive) PMID:2499512
- hth (homothorax): hth<73-3> (recessive) PMID:9463350; hth<dtl-S142204> (recessive); hth<P1-K1-8> (recessive) PMID:9463350; 13 more
- Nelf-A: Nelf-A<KG09483> (germline clone, maternal effect) PMID:20634899
- gl(2L)210-31 (gl(2L)210-31): gl(2L)210-31<2L-210-31> (germline clone, non-rescuable maternal effect, recessive)
- hh: hh<Mrtr2> (recessive) PMID:8287482; hh<hs.PI> PMID:8287482; hh<11> (recessive) PMID:8287799; 8 more
- mei(2)yh217: mei(2)yh217<1> (maternal effect) PMID:15126399
- l(3)L3D: l(3)L3D<L3D> (recessive) PMID:14663523
- sli: sli<unspecified> (recessive)
- GstE14: GstE14<KO> (recessive) PMID:25300303
- slbo: slbo<e7b> (recessive) PMID:1459454; slbo<ry8ex22> (recessive) PMID:1459454
- mat(2)ea-A: mat(2)ea-A<1> (non-rescuable maternal effect, recessive) PMID:2492966
- bch: bch<1> (recessive)
- ttv: ttv<02055> (germline clone, maternal effect) PMID:15056609; ttv<00681b> (rescuable maternal effect) PMID:17610078
- shn: shn<2> PMID:7789766; shn<04738> PMID:7774017; shn<04738> PMID:7774018; 7 more
- l(3)16107: l(3)16107<16107> (recessive) PMID:14663523
- fs(1)11-1505: fs(1)11-1505<11-1505> (maternal effect, recessive) PMID:405273
- apt (apontic): apt<MT287> (recessive) PMID:11438940
- EC2388: EC2388<EC2388> PMID:16507586
- drg: drg<1> (maternal effect, recessive) PMID:2492966
- wek: wek<2L-355-34> (germline clone, non-rescuable maternal effect, recessive); wek<2L-34-30> (germline clone, non-rescuable maternal effect, recessive); wek<2L-241-31> (germline clone, non-rescuable maternal effect, recessive)
- l(1)G0197: l(1)G0197<G0197>
- Kr: Kr<25> (recessive) PMID:9724781; Kr<If-R1> (recessive) PMID:9724781; Kr<unspecified> (recessive); 1 more
- Asator: Asator<exc> (recessive) PMID:19890914
- God60D: God60D<1> (maternal effect, recessive) PMID:9398441
- KCNQ: KCNQ<64B> (maternal effect) PMID:16267222; KCNQ<53B> (maternal effect) PMID:16267222; KCNQ<42B> (maternal effect) PMID:16267222; 2 more
- PolA1: PolA1<Emus304> (recessive) PMID:17483406
- hop: hop<2> (recessive, rescuable maternal effect) PMID:8608595; hop<25> (recessive, rescuable maternal effect) PMID:8608595
- Nop60B: Nop60B<5> (recessive) PMID:9829824; Nop60B<3> (recessive) PMID:9829824; Nop60B<4> (recessive) PMID:9829824
- kcc: kcc<KF262> (recessive); kcc<MC262> (recessive)
- numb: numb<3> (recessive) PMID:9409662; numb<1> (recessive) PMID:9409662; numb<2> (recessive) PMID:9409662
- ncd: ncd<1> PMID:18957509; ncd<2> (partially, recessive) PMID:9701548; ncd<1> (recessive) PMID:8923204; 1 more
- l(1)G0068: l(1)G0068<G0068>
- bly: bly<1> (recessive) PMID:8608920; bly<2> (recessive) PMID:8608920
- Ddx1: Ddx1<9W1> (recessive) PMID:8310297
- sc: sc<Hw-49crv5> (recessive) PMID:1782877; sc<sisB-1> (female) PMID:1782877; sc<10-1> (female) PMID:1782877; 1 more
- Pas: Pas<SC1> (recessive) PMID:8846898
- grk: grk<ED22> (maternal effect) PMID:7925025
- sog: sog<G0479>; sog<1> PMID:3138149; sog<P1> (recessive) PMID:7958919; 3 more
- gl(2R)243-17: gl(2R)243-17<2R-243-17> (germline clone, non-rescuable maternal effect, recessive)
- otp: otp<13064> PMID:33213520; otp<1024> PMID:33213520; otp<GT> PMID:33213520; 2 more
- nrd: nrd<77.3> (recessive) PMID:8001779
- Mad: Mad<2L-112-1> (germline clone, recessive, rescuable maternal effect); Mad<12> (maternal effect, recessive) PMID:9502722; Mad<2L-163-23> (germline clone, recessive, rescuable maternal effect); 3 more
- Mef2: Mef2<424> (recessive) PMID:7556894; Mef2<22-21> (recessive) PMID:7729689; Mef2<113> (recessive) PMID:7556894; 2 more
- tara: tara<1> PMID:28665982; tara<03881> PMID:28665982
- l(2)05327b: l(2)05327b<05327b> (recessive) PMID:12086602
- snRNP-U1-70K: snRNP-U1-70K<ON35> (recessive) PMID:15611175; snRNP-U1-70K<02107> (recessive) PMID:15611175
- hap: hap<1> (recessive) PMID:8608920
- sls: sls<C995> (recessive) PMID:10934048; sls<B170> (recessive) PMID:10934048; sls<B247> (recessive) PMID:10934048; 5 more
- cri: cri<1> (recessive) PMID:11973305
- H: H<299> (recessive) PMID:11063695; H<1171> (recessive) PMID:11063695; H<3194> (recessive) PMID:11063695; 1 more
- mat(2)syn-E: mat(2)syn-E<1> (maternal effect, recessive) PMID:2492966
- wor: wor<AB48> (recessive) PMID:2123463; wor<1> (recessive) PMID:2123463; wor<AS79> (recessive) PMID:2123463; 5 more
- sns: sns<12> (recessive) PMID:7671823; sns<13> (recessive) PMID:7671823; sns<2> (recessive) PMID:7671823; 12 more
- Abl: Abl<4> (germline clone, maternal effect) PMID:33627133; Abl<1> (recessive, rescuable maternal effect) PMID:11756472; Abl<4> (recessive, rescuable maternal effect) PMID:11756472
- blow: blow<1>; blow<2>
- slmb: slmb<05415> (recessive) PMID:9693144; slmb<e4-1> (recessive) PMID:9693144; slmb<00295> (recessive) PMID:9693144
- fra: fra<1> (recessive) PMID:8861904
- kni: kni<3> (recessive) PMID:7867508; kni<unspecified> (recessive); kni<unspecified> (gap, recessive)
- eff: eff<Δ73A> (recessive) PMID:9106658; eff<mer4> (recessive) PMID:11732091
- pwn: pwn<14S7>
- Khc: Khc<27> PMID:16077093; Khc<27> (germline clone) PMID:11000113
- E(br)72: E(br)72<Ebr72> (recessive) PMID:14668390
- X-40-2: X-40-2<X-40-2> (recessive)
- E(ro[DOM])50 (E(ro[DOM])50): E(ro<DOM>)50<1766> (recessive) PMID:11063695; E(ro<DOM>)50<50> (recessive) PMID:11063695
- Dsor1: Dsor1<LH110> (recessive) PMID:9224721
- gry: gry<MB06920> (recessive) PMID:19942856
- fs(1)M15: fs(1)M15<1> (recessive, rescuable maternal effect) PMID:405273; fs(1)M15<2> (recessive, rescuable maternal effect) PMID:405273
- Gs1: Gs1<thg> (maternal effect, recessive) PMID:8937983; Gs1<PM11-19> (non-rescuable maternal effect) PMID:1363402; Gs1<fsP52> (maternal effect, recessive) PMID:8937983
- Syt1: Syt1<D3> (recessive) PMID:7971978; Syt1<66.4> (recessive) PMID:7971978; Syt1<D39> (recessive) PMID:7971978; 14 more
- X-183-12 (X-183-12): X-183-12<X-183-12> (germline clone, recessive, rescuable maternal effect)
- lilli: lilli<2L-75-1> (germline clone, non-rescuable maternal effect, recessive); lilli<2L-193-35> (germline clone, non-rescuable maternal effect, recessive); lilli<2L-75-1> (germline clone, maternal effect, recessive) PMID:15166158; 2 more
- Iswi: Iswi<1> (maternal effect) PMID:26549447
- lace: lace<2> (recessive) PMID:2123463; lace<unspecified> (recessive) PMID:2123463; lace<7> PMID:2123463; 9 more
- ben: ben<1> (non-rescuable maternal effect, recessive) PMID:19141674
- Abi: Abi<unspecified> (germline clone, maternal effect, recessive) PMID:19675132
- Sam-S: Sams<M6> (recessive) PMID:8725236; Sams<R23> (recessive) PMID:8725236; Sams<1> (recessive) PMID:8725236; 1 more
- cbt: cbt<EP2237E1> PMID:21109026; cbt<EP2237E1> PMID:16198331; cbt<EP2237E28> (partially) PMID:16198331
- Raf: Raf<400B8> (recessive, rescuable maternal effect) PMID:8375330; Raf<11> (recessive, rescuable maternal effect) PMID:7720074; Raf<11> (recessive, rescuable maternal effect) PMID:8375330; 6 more
- fs(3)HO5B: fs(3)HO5B<1> (maternal effect, recessive)
- Pcl: Pcl<372> (recessive); Pcl<unspecified> (recessive); Pcl<216> (recessive); 2 more
- l(3)ff29: l(3)ff29<ff29>; l(3)ff29<ff29> PMID:11785288
- puc: puc<2> (recessive) PMID:8049480; puc<S070806> (recessive) PMID:9409832; puc<S023803> (recessive) PMID:9409832; 3 more
- stmA: stmA<cmp44E-3> PMID:10732682; stmA<cmp44E-1> PMID:10732682; stmA<cmp44E-4> PMID:10732682; 6 more
- en::ftz::Mmus\En1: en::ftz::Mmus\En1<EFE.Meh1.hs> (recessive) PMID:9566899
- Tom: Tom<99> (recessive) PMID:10662650
- Deaf1: Deaf1<k3> (non-rescuable maternal effect) PMID:12112874; Deaf1<S10B> (non-rescuable maternal effect) PMID:12112874
- Ipo9: Ipo9<KO> (parental effect) PMID:33632744
- unpg: unpg<r221> (recessive) PMID:8582298; unpg<r225> (recessive) PMID:8582298; unpg<r37> (recessive) PMID:8582298; 1 more
- scw: scw<E2> (recessive) PMID:7705627; scw<2> (recessive) PMID:28305337; scw<E1> (recessive) PMID:7705627; 3 more
- Mcr: Mcr<G249> PMID:24496626; Mcr<K103> PMID:24496626; Mcr<1> PMID:24496625; 4 more
- fliI: fliI<14> (rescuable maternal effect) PMID:8834811
- fs(2)51Fb: fs(2)51Fb<QL46> (maternal effect, recessive) PMID:2492966
- Slik (Sterile20-like kinase): Slik<1> PMID:31511253
- Col4a1 (Collagen type IV alpha 1): Col4a1<b-9> (recessive) PMID:31623094; Col4a1<DTS-L10> (recessive) PMID:31623094; Col4a1<DTS-L2> (recessive) PMID:31623094; 5 more
- Vha26: Vha26<j3E7> PMID:15855386
- Chi: Chi<e5.5> (maternal effect) PMID:26312500; Chi<g96.1> (recessive) PMID:10688916
- l(2)C19: l(2)C19<C19> (recessive) PMID:1627479
- ACC (Acetyl-CoA carboxylase): Acc<B131> (recessive) PMID:22956916
- Vha36-1 (Vacuolar H[+] ATPase 36kD subunit 1): Vha36-1<k07207> PMID:15855386
- l(2)46Cj: l(2)46Cj<20-10> PMID:11810242
- shi: shi<1> (heat sensitive) PMID:2108067
- Poxm: Poxm<R361> (recessive) PMID:17942482
- hkb: hkb<2> PMID:2158673; hkb<131> PMID:38275142; hkb<391> PMID:38275142; 3 more
- Mnn1: Mnn1<e30> (heat sensitive) PMID:16260610
- 3R-35-29: 3R-35-29<3R-35-29> (germline clone, maternal effect, recessive)
- hoip: hoip<1> PMID:23942517; hoip<k07104> (recessive) PMID:7789767
- trc (tricornered): trc<S066917a> (recessive) PMID:9409831
- mam: mam<5> (neurogenic phenotype, recessive) PMID:28305500; mam<J2-202> PMID:16713197; mam<J1-202> PMID:16713197; 14 more
- seq: seq<Q8> (recessive) PMID:19444309; seq<R1> (recessive) PMID:19444309; seq<A41> (recessive) PMID:19444309; 2 more
- spi: spi<37Fa-2>; spi<37Fa-3>; spi<2> PMID:9845371; 2 more
- dsp: dsp<EH654> (recessive) PMID:8608920
- caly: caly<2> (homeotic, maternal effect) PMID:17717194
- Madm: Madm<4S3> PMID:36450258; Madm<2D2> PMID:36450258
- oc: oc<otd-EH630> (recessive) PMID:8608920; oc<otd-XD87> (recessive) PMID:8582270; oc<otd-YH13> (recessive); 4 more
- udd: udd<null> PMID:24436420
- l(1)TK119: l(1)TK119<1> (recessive) PMID:1516819
- GluRIID: GluRIID<2> (recessive) PMID:15788777; GluRIID<1> (recessive) PMID:15788777
- BigH1: BigH1<100> PMID:24055651
- Rop: Rop<E3> (recessive) PMID:7917291; Rop<A19> (recessive) PMID:9427747; Rop<A19> (recessive) PMID:7917291; 3 more
- mat(3)3: mat(3)3<1> (non-rescuable maternal effect, recessive, heat sensitive) PMID:805069
- emc: emc<S058701> (recessive) PMID:9409832; emc<S020310> (recessive) PMID:9409832; emc<1> (recessive) PMID:8562423; 4 more
- gro: gro<B93> (neurogenic phenotype, recessive) PMID:1427039; gro<B7> (neurogenic phenotype, recessive) PMID:1427039; gro<ry78> (neurogenic phenotype, recessive) PMID:1427039; 8 more
- btn: btn<r3> (recessive) PMID:7821224
- X-189-23: X-189-23<X-189-23> (recessive)
- Tom40: Tom40<CRISPR> PMID:29909722
- l(1)G0378: l(1)G0378<G0378>
- sro (shroud): sro<unspecified> (recessive); sro<1> (recessive) PMID:18571877
- ewg: ewg<3> (recessive) PMID:2496301; ewg<19> (recessive) PMID:2496301; ewg<12> (recessive) PMID:2496301; 12 more
- Gli: Gli<3> (recessive) PMID:2123463; Gli<AE2Δ45> PMID:21045109; Gli<4> (recessive) PMID:2123463
- l(2)45Ak: l(2)45Ak<1> PMID:10732682
- X-72-7 (X-72-7): X-72-7<X-72-7> (recessive)
- Su(var)3-9: Su(var)3-9<ptn> (dominant, maternal effect) PMID:11238407
- trr: trr<1> (recessive) PMID:10354481
- bark: bark<K93> PMID:25982676; bark<L224> PMID:25982676; bark<K104> PMID:25982676; 4 more
- l(1)1Bc: l(1)1Bc<14> (recessive) PMID:2499512
- Fs(3)Zol: Fs(3)Zol<1> (maternal effect) PMID:2499514
- rump: rump<1> (maternal effect) PMID:18234721
- Hmgcr (HMG Coenzyme A reductase): Hmgcr<clb1> (recessive) PMID:9853754; Hmgcr<clb2> (recessive) PMID:9853754; Hmgcr<01152> (recessive) PMID:9549054
- Incenp: Incenp<EC3747> PMID:16507586; Incenp<QA26> (non-rescuable maternal effect, recessive) PMID:2492966
- trol: trol<15> (maternal effect) PMID:2370008; trol<15> (non-rescuable maternal effect) PMID:17246109
- l(3)S136802: l(3)S136802<S136802> (recessive) PMID:9409832
- l(3)09904c: l(3)09904c<09904c> (recessive) PMID:8978055

Phenotype: lethal - all die during embryonic stage
A phenotype of a population that is the death of all animals in that population during the embryonic stage.
Identifier: FBcv:0002033
Synonyms: embryonic lethal
Parent terms: is a lethal - all die before end of first instar larval stage; is a majority die during embryonic stage
